Fibroblast, Pancreatic duct
Mus musculus, CellMarker 2.0

Cell Ontology: CL:0000057
Papers: Single-cell transcriptome analysis defines heterogeneity of the murine pancreatic ductal tree. eLife 2021 (PMID 34009124)
Tissue: Pancreatic duct
Condition: normal

Marker genes (1):
- Col1a1 (collagen, type I, alpha 1): experiment (PMID 34009124)
